# Food Allergy

Organism: Homo sapiens
Source: Harmonizome dataset DisGeNET Gene-Phenotype Associations
Set type: phenotype
Association: gene-phenotype associations curated from genetic association studies
Measurement: genetic association by data aggregation from genome-wide association and other genetic association studies

A hypersensitivity reaction type I disease that is an abnormal response to a food, triggered by the body's immune system. (Human Disease Ontology, DOID_3044)

Genes (9):
AOC1 CD14 FCER2 GCG IFNL3 MADCAM1 NLRP3 SLC11A1 SPINK5

Link: https://www.disgenet.org/browser/0/1/0/C0016470
